Organism: Homo sapiens
Source: miEAA, miRTarBase mature

microRNAs (34):
- hsa-miR-106b-5p
- hsa-miR-1180-5p
- hsa-miR-1306-5p
- hsa-miR-17-5p
- hsa-miR-196b-3p
- hsa-miR-197-3p
- hsa-miR-20a-5p
- hsa-miR-20b-5p
- hsa-miR-27a-3p
- hsa-miR-27b-3p
- hsa-miR-28-5p
- hsa-miR-3139
- hsa-miR-3605-5p
- hsa-miR-3942-5p
- hsa-miR-4266
- hsa-miR-455-3p
- hsa-miR-4703-5p
- hsa-miR-4704-3p
- hsa-miR-499b-5p
- hsa-miR-5009-3p
- hsa-miR-519d-3p
- hsa-miR-551a
- hsa-miR-551b-3p
- hsa-miR-589-3p
- hsa-miR-6729-3p
- hsa-miR-6894-5p
- hsa-miR-708-5p
- hsa-miR-7114-3p
- hsa-miR-7154-3p
- hsa-miR-765
- hsa-miR-766-5p
- hsa-miR-7977
- hsa-miR-93-5p
- hsa-miR-98-5p

microRNA set: IER3
